Organism: Drosophila melanogaster
Source: FlyEnrichr library GO Biological Process GeneRIF
Set type: genes linked to the term through PubMed papers that mention both

Genes (11):
lwr N ush chn ras Rabex-5 edin htl EcR pzg hop

Gene list: lamellocyte differentiation (GO:0035171)
